Nipponia nippon: curated Gene Ontology annotations
Source: UniProt-GOA
Evidence codes: ISS sequence or structural similarity

DNA binding, bending (molecular function, GO:0008301)
- Y956_13457 (HMG box domain-containing protein): enables, ISS
- Y956_02420 (High mobility group protein B3): enables, ISS

DNA-binding transcription factor binding (molecular function, GO:0140297)
- Y956_00965 (Eukaryotic translation initiation factor 4E): enables, ISS
- Y956_10181 (c-SKI SMAD4-binding domain-containing protein): enables, ISS

G protein-coupled photoreceptor activity (molecular function, GO:0008020)
- Y956_13101 (G-protein coupled receptors family 1 profile domain-containing protein): enables, ISS

G protein-coupled receptor activity (molecular function, GO:0004930)
- Y956_02899 (G-protein coupled receptors family 1 profile domain-containing protein): enables, ISS

RNA polymerase II cis-regulatory region sequence-specific DNA binding (molecular function, GO:0000978)
- Y956_06172 (Nuclear respiratory factor 1 NLS/DNA-binding dimerisation domain-containing protein): enables, ISS

all-trans-retinyl-ester hydrolase, 11-cis retinol forming activity (molecular function, GO:0052885)
- Y956_08780 (Retinoid isomerohydrolase): enables, ISS

alpha-actinin binding (molecular function, GO:0051393)
- Y956_16559 (Alpha-actinin-1): enables, ISS

aralkylamine N-acetyltransferase activity (molecular function, GO:0004059)
- Y956_04994 (Serotonin N-acetyltransferase): enables, ISS (occurs in pineal body)

aryl hydrocarbon receptor binding (molecular function, GO:0017162)
- Y956_08221 (Aryl hydrocarbon receptor nuclear translocator): enables, ISS

bubble DNA binding (molecular function, GO:0000405)
- Y956_13457: enables, ISS

calcium ion binding (molecular function, GO:0005509)
- Y956_07450 (Troponin C, slow skeletal and cardiac muscles): enables, ISS

carbon monoxide binding (molecular function, GO:0070025)
- Y956_01280 (Myoglobin): enables, ISS

cardiolipin binding (molecular function, GO:1901612)
- Y956_08780: enables, ISS

choline O-acetyltransferase activity (molecular function, GO:0004102)
- Y956_12706 (Choline O-acetyltransferase): enables, ISS

cis-regulatory region sequence-specific DNA binding (molecular function, GO:0000987)
- Y956_12902 (CCAAT/enhancer-binding protein): enables, ISS

core promoter sequence-specific DNA binding (molecular function, GO:0001046)
- Y956_08221: enables, ISS
- Y956_00750 (Aryl hydrocarbon receptor repressor): enables, ISS

enzyme binding (molecular function, GO:0019899)
- Y956_00965: enables, ISS

eukaryotic initiation factor 4G binding (molecular function, GO:0031370)
- Y956_00965: enables, ISS

follicle-stimulating hormone activity (molecular function, GO:0016913)
- CGA (Glycoprotein hormones alpha chain): enables, ISS

four-way junction DNA binding (molecular function, GO:0000400)
- Y956_13457: enables, ISS
- Y956_02420: enables, ISS

nuclear estrogen receptor activity (molecular function, GO:0030284)
- Y956_06299 (Estrogen receptor): enables, ISS

oxygen binding (molecular function, GO:0019825)
- Y956_01280: enables, ISS

peptide hormone binding (molecular function, GO:0017046)
- Y956_02899: enables, ISS

phosphatidylcholine binding (molecular function, GO:0031210)
- Y956_08780: enables, ISS

phosphatidylinositol-4,5-bisphosphate phospholipase C activity (molecular function, GO:0004435)
- Y956_14537 (Phosphoinositide phospholipase C): enables, ISS

phosphatidylserine binding (molecular function, GO:0001786)
- Y956_08780: enables, ISS

protein domain specific binding (molecular function, GO:0019904)
- Y956_10181: enables, ISS

protein heterodimerization activity (molecular function, GO:0046982)
- Y956_08221: enables, ISS
- Y956_00750: enables, ISS

protein homodimerization activity (molecular function, GO:0042803)
- Y956_16559: enables, ISS
- Y956_06172: enables, ISS
- Y956_14459 (Rhodopsin): enables, ISS
- Y956_10181: enables, ISS

sequence-specific DNA binding (molecular function, GO:0043565)
- Y956_10181: enables, ISS

supercoiled DNA binding (molecular function, GO:0097100)
- Y956_13457: enables, ISS

transcription corepressor activity (molecular function, GO:0003714)
- Y956_14170 (Histone deacetylase 3): enables, ISS

transmembrane signaling receptor activity (molecular function, GO:0004888)
- Y956_02899: enables, ISS

tyrosine 3-monooxygenase activity (molecular function, GO:0004511)
- Y956_06737 (Tyrosine 3-monooxygenase): enables, ISS

vinculin binding (molecular function, GO:0017166)
- Y956_16559: enables, ISS

apical part of cell (cellular component, GO:0045177)
- Y956_07074 (Orexin receptor type 2): located in, ISS (part of proventriculus; part of mesentery of jejunum; part of ileal epithelium; part of caecum epithelium; part of nerve fiber)

aryl hydrocarbon receptor complex (cellular component, GO:0034751)
- Y956_08221: part of, ISS

axon (cellular component, GO:0030424)
- Y956_13101: located in, ISS
- Y956_05553 (Neuronal acetylcholine receptor subunit alpha-7): located in, ISS (part of midbrain; part of diencephalic nucleus; part of neuropil)

bicellular tight junction (cellular component, GO:0005923)
- Y956_16559: located in, ISS

brush border (cellular component, GO:0005903)
- Y956_09062 (Vinculin): located in, ISS

cell body (cellular component, GO:0044297)
- Y956_01522 (Actin, aortic smooth muscle): located in, ISS (part of mesenchymal stem cell)
- Y956_02712 (Actin, alpha cardiac muscle 1): located in, ISS (part of mesenchymal stem cell)

cell leading edge (cellular component, GO:0031252)
- Y956_16559: located in, ISS
- Y956_06864 (Cysteine and glycine-rich protein 1): located in, ISS

cytoplasm (cellular component, GO:0005737)
- Y956_06737: located in, ISS (part of adrenal medulla)
- Y956_01522: located in, ISS (part of mesenchymal stem cell)
- Y956_00965: located in, ISS
- Y956_06273 (Glucocorticoid receptor): located in, ISS
- Y956_11615 (Histidine kinase/HSP90-like ATPase domain-containing protein): located in, ISS
- Y956_06864: located in, ISS
- Y956_02712: located in, ISS (part of mesenchymal stem cell)
- Y956_16539 (Eukaryotic translation initiation factor 2 subunit 1): located in, ISS
- Y956_01280: located in, ISS (part of pigmented layer of retina; part of outer plexiform layer of retina; part of retinal ganglion cell; part of camera-type eye photoreceptor cell)
- Y956_05553: located in, ISS (part of midbrain; part of diencephalic nucleus; part of neuropil)

cytoskeleton (cellular component, GO:0005856)
- Y956_05465 (Actin, cytoplasmic type 5): located in, ISS
- Y956_00599 (Actin, cytoplasmic 1): located in, ISS

dendrite (cellular component, GO:0030425)
- Y956_05553: located in, ISS (part of midbrain; part of diencephalic nucleus; part of neuropil)

dense body (cellular component, GO:0097433)
- Y956_05465: located in, ISS
- Y956_16270 (Desmin): located in, ISS
- Y956_16559: located in, ISS
- Y956_00599: located in, ISS

extracellular region (cellular component, GO:0005576)
- CGA: located in, ISS
- Y956_05818 (Thyroglobulin type-1 domain-containing protein): located in, ISS
- Y956_11828 (Prolactin): located in, ISS
- Y956_03981 (Growth/differentiation factor 8): located in, ISS

filopodium (cellular component, GO:0030175)
- Y956_01522: located in, ISS (part of mesenchymal stem cell)
- Y956_02712: located in, ISS (part of mesenchymal stem cell)

focal adhesion (cellular component, GO:0005925)
- Y956_05465: located in, ISS
- Y956_16559: located in, ISS
- Y956_06864: located in, ISS
- Y956_00599: located in, ISS

follicle-stimulating hormone complex (cellular component, GO:0016914)
- CGA: part of, ISS

inner dense plaque of desmosome (cellular component, GO:0090637)
- Y956_16559: located in, ISS
- Y956_09062: located in, ISS

intermediate filament (cellular component, GO:0005882)
- Y956_16270: located in, ISS

lamellipodium (cellular component, GO:0030027)
- Y956_01522: located in, ISS (part of mesenchymal stem cell)
- Y956_16559: located in, ISS
- Y956_02712: located in, ISS (part of mesenchymal stem cell)

lateral plasma membrane (cellular component, GO:0016328)
- Y956_16559: located in, ISS

membrane (cellular component, GO:0016020)
- Y956_08780: located in, ISS

nucleus (cellular component, GO:0005634)
- Y956_06273: located in, ISS
- Y956_11615: located in, ISS
- Y956_12902: located in, ISS
- Y956_06172: located in, ISS
- Y956_07727 (Prospero domain-containing protein): located in, ISS
- Y956_06299: located in, ISS (part of left ovary; part of germinal epithelium of ovary; part of primordial ovarian follicle; part of granulosa cell layer; part of right ovary)
- Y956_04078 (Actin-related protein 6): located in, ISS
- Y956_10181: located in, ISS

outer dense plaque of desmosome (cellular component, GO:0090636)
- Y956_16559: located in, ISS
- Y956_09062: located in, ISS

perikaryon (cellular component, GO:0043204)
- Y956_13101: located in, ISS
- Y956_05553: located in, ISS (part of midbrain; part of diencephalic nucleus; part of neuropil)

perinuclear region of cytoplasm (cellular component, GO:0048471)
- Y956_00965: located in, ISS
- Y956_07074: located in, ISS (part of proventriculus; part of mesentery of jejunum; part of ileal epithelium; part of caecum epithelium; part of nerve fiber)

photoreceptor outer segment (cellular component, GO:0001750)
- Y956_14459: located in, ISS (part of retina)

plasma membrane (cellular component, GO:0005886)
- Y956_05465: located in, ISS
- Y956_09062: located in, ISS
- Y956_02899: located in, ISS
- Y956_00599: located in, ISS
- Y956_08476 (Protein kinase C alpha type): located in, ISS

sarcolemma (cellular component, GO:0042383)
- Y956_16559: located in, ISS

smooth muscle dense body (cellular component, GO:0030486)
- Y956_16559: located in, ISS

stress fiber (cellular component, GO:0001725)
- Y956_16559: located in, ISS
- Y956_06864: located in, ISS

terminal web (cellular component, GO:1990357)
- Y956_16559: located in, ISS
- Y956_09062: located in, ISS

transcription regulator complex (cellular component, GO:0005667)
- Y956_08221: part of, ISS
- Y956_00750: part of, ISS
- Y956_10181: part of, ISS

zonula adherens (cellular component, GO:0005915)
- Y956_16559: located in, ISS
- Y956_09062: located in, ISS

DNA geometric change (biological process, GO:0032392)
- Y956_13457: involved in, ISS
- Y956_02420: involved in, ISS

G protein-coupled receptor signaling pathway (biological process, GO:0007186)
- CGA: involved in, ISS

absorption of visible light (biological process, GO:0016038)
- Y956_13869 (G-protein coupled receptors family 1 profile domain-containing protein): involved in, ISS
- Y956_10860 (Rhodopsin): involved in, ISS

activation of GTPase activity (biological process, GO:0090630)
- Y956_12330 (Syndecan): involved in, ISS

calcium-mediated signaling (biological process, GO:0019722)
- Y956_02899: involved in, ISS

cellular response to light stimulus (biological process, GO:0071482)
- Y956_13101: involved in, ISS

chondrocyte development (biological process, GO:0002063)
- Y956_00971 (receptor protein serine/threonine kinase): involved in, ISS

courtship behavior (biological process, GO:0007619)
- Y956_06737: involved in, ISS

endochondral bone morphogenesis (biological process, GO:0060350)
- Y956_00971: involved in, ISS
- Y956_07534 (Bone morphogenetic protein receptor type-2): involved in, ISS

grooming behavior (biological process, GO:0007625)
- Y956_06737: involved in, ISS

light absorption (biological process, GO:0016037)
- Y956_10860: involved in, ISS
- Y956_14459: involved in, ISS

mRNA stabilization (biological process, GO:0048255)
- Y956_00263 (Glucagon / GIP / secretin / VIP family domain-containing protein): involved in, ISS

mesenchyme migration (biological process, GO:0090131)
- Y956_01522: involved in, ISS
- Y956_02712: involved in, ISS

muscle cell proliferation (biological process, GO:0033002)
- Y956_03981: involved in, ISS

negative regulation of DNA-templated transcription (biological process, GO:0045892)
- Y956_00750: involved in, ISS
- Y956_10181: involved in, ISS

negative regulation of appetite (biological process, GO:0032099)
- Y956_02212 (Glucagon / GIP / secretin / VIP family domain-containing protein): involved in, ISS

negative regulation of chondrocyte proliferation (biological process, GO:1902731)
- Y956_00971: involved in, ISS

negative regulation of gene expression (biological process, GO:0010629)
- Y956_10549 (Hepatocyte growth factor): involved in, ISS (occurs in skeletal muscle satellite cell); involved in, ISS

negative regulation of myoblast proliferation (biological process, GO:2000818)
- Y956_03981: involved in, ISS

negative regulation of satellite cell differentiation (biological process, GO:1902725)
- Y956_01630 (Glypican-1): involved in, ISS
- Y956_12330: involved in, ISS
- Y956_03981: involved in, ISS
- Y956_10549: involved in, ISS

negative regulation of skeletal muscle satellite cell proliferation (biological process, GO:1902723)
- Y956_01630: involved in, ISS
- Y956_12330: involved in, ISS
- Y956_03981: involved in, ISS

phototransduction, visible light (biological process, GO:0007603)
- Y956_13101: involved in, ISS

positive regulation of cartilage development (biological process, GO:0061036)
- Y956_00971: involved in, ISS
- Y956_07534: involved in, ISS

positive regulation of gene expression (biological process, GO:0010628)
- Y956_01522: involved in, ISS (has input UniProtKB:E1C3A6)
- Y956_02712: involved in, ISS (has input UniProtKB:E1C3A6)
- Y956_10549: involved in, ISS (occurs in skeletal muscle satellite cell); involved in, ISS
- Y956_06299: involved in, ISS

positive regulation of protein localization to plasma membrane (biological process, GO:1903078)
- Y956_12330: involved in, ISS

positive regulation of protein phosphorylation (biological process, GO:0001934)
- Y956_10549: involved in, ISS (occurs in skeletal muscle satellite cell)

positive regulation of protein tyrosine kinase activity (biological process, GO:0061098)
- Y956_12330: involved in, ISS

positive regulation of skeletal muscle satellite cell differentiation (biological process, GO:1902726)
- Y956_01630: involved in, ISS

positive regulation of skeletal muscle satellite cell proliferation (biological process, GO:1902724)
- Y956_01630: involved in, ISS
- Y956_10549: involved in, ISS

positive regulation of steroid biosynthetic process (biological process, GO:0010893)
- CGA: involved in, ISS

prolactin secretion (biological process, GO:0070459)
- Y956_00263: involved in, ISS

protein homotrimerization (biological process, GO:0070207)
- Y956_14459: involved in, ISS

protein sumoylation (biological process, GO:0016925)
- Y956_07532 (Small ubiquitin-related modifier): involved in, ISS

proteoglycan biosynthetic process (biological process, GO:0030166)
- Y956_00971: involved in, ISS
- Y956_07534: involved in, ISS

regulation of protein localization to plasma membrane (biological process, GO:1903076)
- Y956_12330: involved in, ISS

regulation of signaling receptor activity (biological process, GO:0010469)
- CGA: involved in, ISS

response to antibiotic (biological process, GO:0046677)
- Y956_11615: involved in, ISS

response to cold (biological process, GO:0009409)
- Y956_11615: involved in, ISS
- Y956_13317 (Heat shock 70 kDa protein): involved in, ISS
- Y956_07499 (60 kDa heat shock protein, mitochondrial): involved in, ISS

response to dexamethasone (biological process, GO:0071548)
- Y956_03163 (Solute carrier family 2, facilitated glucose transporter member 1): involved in, ISS (occurs in myoblast)

response to growth hormone (biological process, GO:0060416)
- Y956_06737: involved in, ISS (occurs in brain)
- Y956_12706: involved in, ISS (occurs in cholinergic neuron; occurs in spinal cord)

response to heat (biological process, GO:0009408)
- Y956_06273: involved in, ISS
- Y956_11615: involved in, ISS
- Y956_13317: involved in, ISS

response to insulin (biological process, GO:0032868)
- Y956_03163: involved in, ISS (occurs in myoblast)

response to xenobiotic stimulus (biological process, GO:0009410)
- Y956_08221: involved in, ISS

sarcomere organization (biological process, GO:0045214)
- Y956_16559: involved in, ISS (occurs in skeletal muscle myoblast)

skeletal muscle fiber development (biological process, GO:0048741)
- Y956_16559: involved in, ISS (occurs in skeletal muscle myoblast)

skeletal muscle satellite cell migration (biological process, GO:1902766)
- Y956_09019 (Rho-related GTP-binding protein RhoC): involved in, ISS
- Y956_12330: involved in, ISS

social behavior (biological process, GO:0035176)
- Y956_06737: involved in, ISS

vocalization behavior (biological process, GO:0071625)
- Y956_06737: involved in, ISS

wound healing, spreading of cells (biological process, GO:0044319)
- Y956_09019: involved in, ISS
- Y956_12330: involved in, ISS
